sialic acid transport
Sus scrofa, Gene Ontology annotations

The directed movement of sialic acid into, out of or within a cell, or between cells, by means of some agent such as a transporter or pore.

Identifier: GO:0015739
Parent terms: is a carboxylic acid transport
Aspect: biological process
Evidence codes: IBA biological aspect of ancestor

Genes annotated directly (1):
- SLC17A5 (solute carrier family 17 member 5): involved in, IBA
